Organism: Homo sapiens
Source: Harmonizome dataset GeneRIF Biological Term Annotations
Set type: biological term
Association: gene-biological term associations from literature-supported statements describing functions of genes
Measurement: association by literature curation

Genes (58):
COX4I1, GLRA1, TPT1, TP53, COL23A1, SLC16A7, ITGA2, ITGB3, SCNN1D, CYP2C19, MT-ATP6, KCNK2, AKR1B10, HAX1, CYP2C9, UCHL3, BIRC5, ASIC3, SLC29A4, CA3, UCP2, ATP6V0A2, ABCB1, HMOX1, HVCN1,
UCP3, CA9, SLC9A1, CA12, SLC45A2, TRPM7, UCP1, CA2, AKR1B1, TRPV1, CYP17A1, CFTR, CHGA, FPGT, SCN5A, DECR1, CYBB, SLC34A1, MAN1B1, UCK2, CLCN5, ALDOB, GAST, SLC12A7, GLRB,
ATP6V1A, ATP6V0B, SLC46A1, TCIRG1, ITGB1, CA4, CYP19A1, ATP6V0E1

Gene set: proton
